# ZNF560 (zinc finger protein 560)

Organism: Homo sapiens
Source: ChEA3 tissue library, upper GI
Content: genes co-expressed with the factor in samples of this tissue

Co-expressed genes (300):
SUB1P4 AC104843.3 OR4N3P KERA ADAMTS20 APOL5 REM2 RPL36AP29 RDH8 RP11-480I12.2 RAD51B DKK2 RP11-709A23.2 PTH1R GRIN3A WDR88 PMS2P2 CHCHD2P6 FNDC10 ISOC2 NEMP2 ATF4P4 LPIN3 AC007365.4 HEMK1
RPL30P2 PTGER3 AC073052.1 SPHK2 PAICSP1 PCOLCE2 COLQ C1QTNF1 SUPT3H RPL10P14 SPACDR POLI IL11RA WT1 RP5-882O7.1 FBXO21 RPSAP14 MGP DNASE2 SLC66A1 UBE2Q2P16 CLCF1 GPR26 RPL9P28 RP11-159F24.2
SMARCAL1 PLCL2 CABLES1 METTL25 BMPER PLEKHS1 CTD-2583A14.10 CA11 CH17-270A2.2 FBXL12 AC002310.13 RSPO3 HTR2A AGAP14P GSTM5 WDR33 SEC24A CTD-3138B18.4 RPS14 ERAP2 DTWD1 KCNH3 USP53 COL9A2 GBP1
CFL1P1 FAM216A SUCLG2 AGTRAP NBPF3 SNRPCP3 SLIT2 SCNN1D NAALAD2 NFU1 HERPUD2 RP11-548H18.2 GRB14 RP11-16F15.2 SRPX2 TAB1 PROCR RP9P PABPC1P1 TRIM34 BTNL8 GSPT2 PET117 ANKRD44 TP53BP1
AC002075.4 ZNF446 GRIA3 KCNE5 ZFYVE27 RP11-89K11.1 TADA2A MINDY4 CYP26B1 CENPH SLC35G5 SLC25A38 RP11-358L22.2 SREK1IP1 AC074141.1 ERICH5 AC009961.2 EFEMP2 TPSG1 GZF1 EME1 RP4-673D20.3 DYM LRRTM4 CRISPLD1
AK9 MED10 PWWP3B GTF3C3 ZBED8 TMEM218 TRMT10B SIGIRR USPL1 RPL7P23 ISLR AK8 EIF2D RP11-629F19.1 HHAT AOX2P RRAS CTD-2331H12.8 RPL32P29 SNN NDUFB4P11 RP11-1099M24.7 KRT10-AS1 WDR13 RGS20
JAKMIP3 TIMM9 IAH1 ASNS PCSK4 DHRS3 CNPY2 APOM AKAP19 WDR73 POLM CASKIN2 ARL6IP5 SLC41A3 ZNF853 ITIH1 YIPF3 TMEM52B AKR1D1 PANK1 IL17D SLC25A21 NSFL1C CRLF2 CCT6A3P
PCYOX1L PLA2G10 EFNA3 BDH2 AGAP7P COL11A1 FCN1 TIMM10B SLC35B4 HARBI1 RIOK1 ZBTB9 EBF4 KRT8P41 ERICH6 PTPRU TMEM35B GCSH MYG1 GOLGA7 BOC MRPL40 LRRC10 FAM218A SLC39A11
EIF3CL ZUP1 HECTD2 NKX6-2 MTND4P15 AMD1P3 HOXB7 FGF7 PNMA2 FHL2 ADAMTS5 RPS27P29 PGK1 INTS14 NAPB CHST10 PGAP2 CPNE5 HYAL1 XKR5 MEGF6 PDHX ECHDC2 LGALS8 PTRH2
ZNF202 TNKS2 C3orf18 ARL5C KCNMB2 WNT5A PHACTR4 EPHB6 LACTB2 PTX3 SERPINA10 NDFIP1 GLI3 KDSR USP30 COMMD1 NELL2 EEFSEC SLC26A11 VSX1 TCF23 CENPT NBPF11 RCN3 PNO1
NAT10 SCARF2 KLHDC4 NDUFA7 ACAD9 PORCN DESI2 NPIPA1 BST1 IDUA TOMM22 SCARF1 LRRC37A5P C1QTNF6 RPAIN FZD1 BAMBI MRPL23 MARK4 TRPV1 IL10 RPLP1 TAF9 PRKRA FOXP2
CTD-2651B20.5 F8A1 FAP ATP1B2 CCNK TRMU MAIP1 CDK5 SORCS2 APTX PGRMC1 SGSH PIAS1 RING1 SLC25A24 L3MBTL3 MED12 FJX1 XPNPEP1 CLIP4 FCGRT ST18 PAMR1 FBL PRORSD1P
